# metanephric tubule development

Organism: Homo sapiens
Source: Gene Ontology annotations
Aspect: biological process
Evidence codes: IEA electronic annotation

The progression of a metanephric tubule over time, from its initial formation to the mature structure. A metanephric tubule is an epithelial tube that is part of the metanephros.

Genes annotated directly (1):
- SOX9 (SRY-box transcription factor 9): involved in, IEA

Further genes annotated to more specific terms (17):
- PAX2 (paired box 2)
- PKD2 (polycystin 2, transient receptor potential cation channel)
- HES5 (hes family bHLH transcription factor 5)
- CALB1 (calbindin 1)
- PAX8 (paired box 8)
- WNT7B (Wnt family member 7B)
- PKD1 (polycystin 1, transient receptor potential channel interacting)
- SLC22A1 (solute carrier family 22 member 1)
- ACAT1 (acetyl-CoA acetyltransferase 1)
- POU3F3 (POU class 3 homeobox 3)
- UMOD (uromodulin)
- HES1 (hes family bHLH transcription factor 1)
- OSR1 (odd-skipped related transcription factor 1)
- LGR4 (leucine rich repeat containing G protein-coupled receptor 4)
- AQP1 (aquaporin 1 (Colton blood group))
- SLC22A6 (solute carrier family 22 member 6)
- SOX8 (SRY-box transcription factor 8)

Identifier: GO:0072170
Parent terms: is a tube development; is a metanephric epithelium development
Child terms with annotated genes: metanephric tubule morphogenesis (8); metanephric nephron tubule development (18)
